GO term: histone H3 demethylase activity
Species: Caenorhabditis elegans
Database: Gene Ontology annotations
Description: Catalysis of the removal of a methyl group from a modified lysine residue of the histone H3 protein. This is a dioxygenase reaction that is dependent on Fe(II) and 2-oxoglutarate.
Identifier: GO:0141052
Parent terms: is a histone demethylase activity
Child terms with annotated genes: histone H3K4 demethylase activity (5); histone H3K9 demethylase activity (3); histone H3K36 demethylase activity (4); histone H3K27me2/H3K27me3 demethylase activity (5)
Aspect: molecular function
Evidence codes: IEA electronic annotation

Genes annotated directly (1):
- amx-1 (Lysine-specific histone demethylase 1B homolog): enables, IEA

Further genes annotated to more specific terms (13):
- jhdm-1 (JmjC domain-containing histone demethylation protein 1)
- jmjd-5 (JmjC domain-containing protein 5;N-acetyltransferase domain-containing protein)
- utx-1 (JmjC domain-containing protein)
- jmjd-1.1 (JmjC domain-containing protein)
- spr-5 (Lysine-specific histone demethylase 1)
- rbr-2 (Lysine-specific demethylase rbr-2)
- jmjd-3.3 (JmjC domain-containing protein)
- jmjd-1.2 (JmjC domain-containing protein;Lysine-specific demethylase 7 homolog)
- jmjc-1 (Bifunctional lysine-specific demethylase and histidyl-hydroxylase NO66)
- jmjd-2 (Lysine-specific demethylase 4)
- lsd-1 (Lysine-specific histone demethylase)
- jmjd-3.2 (JmjC domain-containing protein)
- jmjd-3.1 (JmjC domain-containing protein;Lysine-specific demethylase jmjd-3.1)
